Organism: Aspergillus nidulans FGSC A4
Source: Gene Ontology annotations
Aspect: biological process
Evidence codes: IEA electronic annotation

Genes annotated directly (1):
- vac8 (protein anchor VAC8): involved in, IEA

GO term: protein localization to membrane raft
A process in which a protein is transported to, or maintained in, a location within a membrane raft.
Identifier: GO:1903044
Synonyms: protein localisation in membrane raft; protein localisation to membrane raft; protein localization in membrane raft
Parent terms: is a protein localization to membrane
